GeneRIF Biological Term Annotations
Organism: Homo sapiens
Source: Harmonizome
Statements describing functions of genes distilled from biomedical publications

CPEB1, MIR122, SYMPK, TP53 (cpeb)
BAX, COL1A1, FSHB, PYCARD (allornone)
CHRNA3, CHRNA5, CHRNB4, ECE1, IL10 (tttg)
AURKA, TPX2, TRPM3 (propertiesreview)
SCARB2, SORT1 (limpii)
CORO7, CUL1, JUN, KLHL20, RBX1 (crn7)
CAMK2G, CFLAR, CNR1, CNR2, P2RX7, PDCD1 (receptortriggered)
DAG1, YWHAG (alphabetadependent)
HSPA1A, HSPA4, NOS3 (g190c)
PALM3, SIGIRR (palm3)
APP, PIN1 (isomerspecific)
NFKB1, PRKCZ, SQSTM1, TRIP6 (pagetic)
HDAC1, RELA (nfkbhdac1)
ATL1, RTN3, RTN4 (reticulons)
IL15, IL2, KIR2DL4 (il215treated)
SERPINB3, TGFB1 (serpinb3; serpin peptidase inhibitor, clade B (ovalbumin), member 3.  (NCBI Entrez Gene Database, 6317))
IGF1R, MAPT, SRSF1, SRSF11 (purinerich)
CYB5B, CYB5R3, MTARC1, MTARC2 (cyb5)
CAT, FOXL2, SOD1, SOD2 (granulosacell)
BTRC, DEPTOR (deptorreview)
ACBD3, OSBP, PI4KA, PI4KB (pi4kb; phosphatidylinositol 4-kinase, catalytic, beta.  (NCBI Entrez Gene Database, 5298))
BCL6, NEAT1, NONO, PSPC1 (paraspeckles; Discrete subnuclear bodies in the interchromatin nucleoplasmic space, often located adjacent to nuclear specks. 10-20 paraspeckles are typically found in human cell nuclei. (Gene Ontology, GO_0042382))
CGA, DSCAM, FSHB, TNFRSF10B, TNFSF13B (endodomain)
DRD3, GPRASP1 (gpcrassociated)
NAT1, NAT2, SULT1A1 (arylamines)
PAX5, PML (pax5pml)
DCAF7, DYRK1A (wdr68)
BRAF, RET (retptcrasbraf)
ITGA6, KIT, KITLG, LAMA1 (cd117positive)
JUN, NFKB1, PTGS2, RELA, TNF (rosmarinic)
